Organism: Homo sapiens
Source: GeneSigDB
Tissue: Lymphoma
Study organism: Human
Platform: miRNA Array
Source paper: PMID 20086245, Table2a1

Genes (17):
MIR142, MIR150, MIR15A, MIR15B, MIR16-1, MIR195, MIR21, MIR26A1, MIR26B, MIR27A, MIR27B, MIR29A, MIR29B1, MIR29C, MIR30A, MIR30B, MIRLET7A1

Signature: Lymphoma_Zhao10_18genes
Table 2a. Down-regulated (at least 1.5 fold change) miRNAs in Mantle Cell Lymphoma
